Set: proliferative
Species: Homo sapiens
Database: Harmonizome dataset GeneRIF Biological Term Annotations
Set type: biological term
Association: gene-biological term associations from literature-supported statements describing functions of genes
Measurement: association by literature curation

Genes (527):
COL16A1 CXCL10 CD34 TRPM7 KLF2 GMNN CNR1 TNFRSF21 EPS15 TRPV6 BCL6 OTX2 ACTA2 OXT MYLK F3 CYP3A7 CYP26A1 NF1 ELAVL1 GATA6 HAS3 FXYD3 MKI67 EGFR
HMGA2 LYN CDKN1B RAB31 KRT20 CCNB1 MAP3K8 PRF1 NKX2-1 BMI1 HMGB1 CREB1 MIR203A PIK3CA PTPA APLN PGR TGFB1 ELK1 SST IL1A IDO1 VWF GNRH2 CFH
HDAC1 BABAM2 NRG1 HSPA5 SHH STAT5A CAMP RABEP2 MCM2 EPCAM ADORA3 TGFA PPARG AGER KCNJ2 FZD2 CR1 ADM SERPINF1 SRC HSPB8 ACE2 CTNND1 H3-4 JUN
F8 RSPO1 FGFR3 CCND2 EPHA4 PAX6 NRP2 LCN2 BSG GJB2 ROCK1 MUC4 IL10 MUM1 GSK3B VDR AR NFATC1 CORT FGF2 PDCD1 KCNJ12 G6PD ENG BIRC5
CD28 ACE PBK CCR9 CYP19A1 ZBTB32 VEGFA HLA-G ARRB1 ESR2 SLC7A5 E2F1 RAF1 CDKN1A GLRX2 P2RY8 IL7R LIF NHERF1 ERP29 GLE1 RRM1 TP53 MYC CD80
PIK3CG LEP RUNX1T1 BCL2L11 FLT1 MAST2 HBEGF SP7 EP400 SEPTIN8 CTNNB1 NR5A1 MME NOS3 DLL4 SFN CST3 GJA1 IL17A IL7 ITGA4 SP3 RPS6KB1 CDKN2A EDN1
HES1 ITGB1 ADORA2A KPNA2 PHLPP2 ERN1 DNMT1 S100A4 GATA1 PTCH1 MAST1 TNF RB1CC1 RBM6 OXTR SMAD7 CD8A NR2E1 VCAM1 INPPL1 CCL5 CD44 FGF7 TGFBR2 CD274
KHDRBS1 EPO EGF MAFB TSPO CDC6 HSPD1 IGF2R PRMT1 PTEN PDGFRA WWTR1 PLD2 FOXO3 POSTN USP2 PI3 MYH10 AURKA THBS2 IFNG PDS5B FGFR2 VSIG4 NGF
TNFSF10 CD4 RND3 BCL2 TTR CCKBR CDC25B PTPN1 PML GHR DKC1 TCOF1 CXCR4 CRLF2 STAT3 FCN3 PRL CCN2 WASF1 MIR135B MIR23A STIM1 IPO13 APLNR CXCL8
ERBB2 MMP9 WNT9A MTDH DAZ1 MYOG IFNA8 MIR184 MIR142 IL1B UGT8 RUNX1 USP11 STAT6 RBL2 SORD CXCL2 PGF MYBL2 PPRC1 ROBO4 MIR23B KRAS BAD PPARGC1A
MIR34A MAPK8 VAV1 SERPINE1 NCOR1 TRG POU3F2 CAV1 PLXDC1 NEWENTRY INPP4B CEBPA CA9 PLAUR HAS1 CX3CL1 ORAI1 TAC1 ATP6AP2 MITF MTUS1 ANG IL12B SEPTIN5 BRCA1
HGF OTX1 YY1AP1 TPT1 CCNH SEPTIN11 TGFB2 FES BMAL2 CHI3L1 CFLAR CSF3R HJURP CCL2 STK17A MMP3 CLDN18 PROX1 IL6 THPO TCF7L2 CDK6 HEY1 HIF1A ID2
LAMP1 TNFRSF1B KLRG1 USP7 THRB IGF2 CLU SP1 ELANE ACVR1 BUB1B CD86 SMAD1 C4B IRF3 HSPG2 ICAM1 VWA5A JAK2 CDKN2AIP MMP1 F2RL1 ESR1 DBF4 ASCL1
PPP1R9B LMO4 RUNX3 XIAP AKR1B1 VASH1 ENO2 RAC1 CXCL12 NR3C1 MAPK14 MMP2 SOD1 HES6 SPP1 JAK3 EZH2 TNFRSF8 IL11 DDX4 LEF1 TNFSF11 CXCL5 ALPP ATP5IF1
IL6R HMMR MIR155 CSF2 MUTYH IL1RAP NFKB1 RBP4 RPS24 RPS19 MEIS1 CSNK2A1 MTOR TPSAB1 PELP1 RIN1 PMEL TRA PPARA SLC16A4 MEGF10 FOXP3 KDM5B SEMA4D CDH17
DKK3 MDM4 SOD2 MSH2 CTSG PTGS2 CD1D IL15 PRKDC PHGDH LTA MIR125B1 MFN2 GRIN1 IGF1 MSI1 PRKD3 PARP1 EDNRB GATA3 PECAM1 MAT2A SDC1 MMP11 CD320
PTPRC PCNA TTF1 IL2 MID1 SKP2 FGF1 TNFSF13 CD19 ITGA5 P2RX7 MMP7 PF4 CD38 TRPV5 GSTP1 ATM EGR1 CCND3 SOX5 LAMP2 CTLA4 NR1I2 PLK1 INSR
KDR TNFSF13B CXCR2 PLCG1 CCND1 IL2RA KCNH2 STMN1 ERBB3 HK2 FKBPL NRAS TPBG APOA4 FANCD2 MAPK3 HRAS KNG1 GDF2 TP63 SMAD4 PROM1 CXCL1 RB1 MIR218-1
TIMP1 HSD17B2 SPRR1B CCDC88A VSNL1 MLANA PPM1D CTSB HP PRDX4 NAPEPLD CTSD CREG1 LOX KRT19 LGALS3 FASLG ENPP1 E2F3 FGFR1 TBX21 CLEC11A CXCL9 TRIP6 GLP2R
PTTG1 GAB2 GHRL AURKB AKT1 KITLG FOS CDH1 APC CDK4 REG3A FGFR4 GJB6 SERPINB5 TERT MDM2 PTK2 CRKL PPARD CDK2 SPINT1 STAT1 NOS2 GCG CDH5
BDNF ADAMTS12 NFE2L2 MAPK1 SELE BRCA2 SPARC APOD STAT5B NOTCH1 ENO1 IGFBP6 SSTR2 CAPRIN2 H2AX GPER1 CXCR1 DDIT3 FBLN5 SOX2 TNFRSF10A PDLIM1 CENPF SLC16A1 KIT
CYP3A4 HAS2
